HPS5 (Homo sapiens): relations recorded in MSigDB transcription factor motif sets

HPS5 has its expression controlled by ARNT; CREB1; ETV4; GABPA; GABPB2; MAX; MAZ; MEIS1; MYC; PAX3; SREBF1.